Gene set: Receptive Language Delay
Species: Homo sapiens
Database: Enrichr library GeDiPNet 2023
Set type: genes associated with a disease
Resource: http://gedipnet.bicnirrh.res.in/

Genes (9):
AUTS2, DYRK1A, FLCN, FOXP2, GNAO1, GRHL3, MSTO1, PAK1, UBB
